cell differentiation involved in embryonic placenta development
Homo sapiens, Gene Ontology annotations

The process in which a relatively unspecialized cell acquires specialized features of the embryonic placenta.

Identifier: GO:0060706
Parent terms: is a developmental process involved in reproduction; is a cell differentiation; part of embryonic placenta development
Child terms with annotated genes: trophoblast giant cell differentiation (5); syncytiotrophoblast cell differentiation involved in labyrinthine layer development (1)
Aspect: biological process
Evidence codes: IBA biological aspect of ancestor; IEA electronic annotation; ISS sequence or structural similarity

Genes annotated directly (2):
- EOMES (eomesodermin): involved in, ISS; IEA
- GCM1 (GCM transcription factor 1): involved in, IBA

Further genes annotated to more specific terms (6):
- CASP8 (caspase 8)
- E2F7 (E2F transcription factor 7)
- E2F8 (E2F transcription factor 8)
- HAND1 (heart and neural crest derivatives expressed 1)
- PLK4 (polo like kinase 4)
- SOX15 (SRY-box transcription factor 15)
